Gene list: heme biosynthetic process
Species: Homo sapiens
Database: Harmonizome dataset GO Biological Process Annotations 2025
Description: The chemical reactions and pathways resulting in the formation of heme, any compound of iron complexed in a porphyrin (tetrapyrrole) ring, from less complex precursors. (Gene Ontology, GO_0006783)
Link: http://amigo.geneontology.org/amigo/term/GO:0006783
Set type: biological process
Association: gene-biological process associations from curated gene annotations
Measurement: association by literature curation

Genes (20):
ALAD, HMBS, ATP5IF1, FXN, COX10, TSPO, ALAS2, CPOX, ALAS1, COX15, FECH, UROD, FLVCR1, PGRMC1, SLC25A38, ABCB6, ABCB10, NFE2L1, PPOX, UROS
